Organism: Saccharomyces cerevisiae S288C
Source: Alliance of Genome Resources disease annotations
Evidence codes: IEA electronic annotation

Associated genes (1):
- MCD1 (kleisin alpha): implicated via orthology, IEA based on RAD21 (Hsa), vtd (Dme)

Disease: Cornelia de Lange syndrome 4
A Cornelia de Lange syndrome that has material basis in heterozygous mutation in the RAD21 gene, which encodes a component of the cohesin complex, on chromosome 8q24.
Identifier: DOID:0080508
Synonyms: CDLS4; Cornelia de Lange syndrome 4 with or without midline brain defects
Parent terms: is a autosomal dominant disease; is a Cornelia de Lange syndrome
